mafenide
Homo sapiens, DSigDB

Evidence: Therapeutic Target Database

Inhibitor (6):
CA12, CA9, CA14, CA6, CA2, CA4
